activation of immune response
Danio rerio, Gene Ontology annotations

Any process that initiates an immune response.

Identifier: GO:0002253
Parent terms: is a immune system process; is a positive regulation of immune response
Child terms with annotated genes: activation of innate immune response (26); immune response-activating signaling pathway (52); complement activation (14)
Aspect: biological process
Evidence codes: IMP mutant phenotype

Genes annotated directly (2):
- tlr2 (toll-like receptor 2): acts upstream of or within, IMP PMID:26208853
- tlr5a (toll-like receptor 5a): acts upstream of or within, IMP PMID:26208853

Further genes annotated to more specific terms (66):
abl1 c1qc c4 c5ar1 c6.1 c6.2 c7a c7b c8b c9 caspa caspb cd79a cd79b cfb cgasa chadla cmklr1l1 cmklr2 cmklrl2 colec11 ecsit fpr1 fyna fynb
klhl6 lacc1 masp1 masp2 mavs myd88 nfam1 nlrp1 nlrp3 nod1 prkcbb pycard sh2b2 si:ch1073-280e3.1 si:ch211-171h4.6 si:ch211-180a12.2 si:ch73-160i9.1 si:ch73-160i9.3 si:dkey-10c21.1 si:dkey-117a8.1 si:dkey-1h24.6 si:dkey-211g8.1 si:dkey-224b4.5 si:dkey-42l23.4 si:dkey-42l23.5
si:dkey-42l23.7 si:dkey-70p6.1 siva1 slc39a6 sting1 syk tirap tlr20.2 tlr20f tlr21 tlr22 tlr4al tlr4ba tlr4bb tlr8b tlr9
